complement system pathway
Rattus norvegicus, Rat Genome Database Pathway Ontology annotations

The complement system is an important effector of innate and also of humoral adaptive immunity. It consists of three biochemical cascades that are differently initiated but share similar late steps and effector functions. The complement pathway and the coagulation cascade are connected in a cross talk.

Identifier: PW:0000502
Parent terms: part of innate immune response pathway; part of humoral immunity pathway
Child terms with annotated genes: classical complement pathway (3); lectin complement pathway (1)
Evidence codes: IDA direct assay; IEA electronic annotation

Genes annotated directly (1):
- Cd55 (CD55 molecule (Cromer blood group)): IDA PMID:10929073; IEA from KEGG

Genes annotated directly: IEA from KEGG (68):
- A2m (alpha-2-macroglobulin)
- Bdkrb1 (bradykinin receptor B1)
- Bdkrb2 (bradykinin receptor B2)
- C1qa (complement C1q A chain)
- C1qb (complement C1q B chain)
- C1qc (complement C1q C chain)
- C1r (complement C1r)
- C1s (complement C1s)
- C2 (complement C2)
- C3 (complement C3)
- C3ar1 (complement C3a receptor 1)
- C4b (complement C4B)
- C4bpa (complement component 4 binding protein, alpha)
- C4bpb (complement component 4 binding protein, beta)
- C5 (complement C5)
- C5ar1 (complement C5a receptor 1)
- C6 (complement C6)
- C7 (complement C7)
- C8a (complement C8 alpha chain)
- C8b (complement C8 beta chain)
- C8g (complement C8 gamma chain)
- C9 (complement C9)
- Cd46 (CD46 molecule)
- Cd59b (CD59b molecule)
- Cfb (complement factor B)
- Cfd (complement factor D)
- Cfh (complement factor H)
- Cfi (complement factor I)
- Cpb2 (carboxypeptidase B2)
- Cr1l (complement C3b/C4b receptor 1 like)
- Cr2 (complement C3d receptor 2)
- F10 (coagulation factor X)
- F12 (coagulation factor XII)
- F13a1 (coagulation factor XIII A1 chain)
- F13b (coagulation factor XIII B chain)
- F2 (coagulation factor II, thrombin)
- F2r (coagulation factor II (thrombin) receptor)
- F3 (coagulation factor III, tissue factor)
- F5 (coagulation factor V)
- F7 (coagulation factor VII)
- F8 (coagulation factor VIII)
- F9 (coagulation factor IX)
- Fga (fibrinogen alpha chain)
- Fgb (fibrinogen beta chain)
- Fgg (fibrinogen gamma chain)
- Klkb1 (kallikrein B1)
- Kng2 (kininogen 2)
- Kng2l1 (kininogen 2-like 1)
- Masp1 (MBL associated serine protease 1)
- Masp2 (MBL associated serine protease 2)
- Mbl1 (mannose binding lectin 1)
- Mbl2 (mannose binding lectin 2)
- Plat (plasminogen activator, tissue type)
- Plau (plasminogen activator, urokinase)
- Plaur (plasminogen activator, urokinase receptor)
- Plg (plasminogen)
- Proc (protein C, inactivator of coagulation factors Va and VIIIa)
- Pros1 (protein S)
- Serpina1 (serpin family A member 1)
- Serpina5 (serpin family A member 5)
- Serpinc1 (serpin family C member 1)
- Serpind1 (serpin family D member 1)
- Serpine1 (serpin family E member 1)
- Serpinf2 (serpin family F member 2)
- Serping1 (serpin family G member 1)
- Tfpi (tissue factor pathway inhibitor)
- Thbd (thrombomodulin)
- Vwf (von Willebrand factor)

Further genes annotated to more specific terms (2):
C4a Crp
